Organism: Homo sapiens
Source: Harmonizome dataset Pathway Commons Protein-Protein Interactions
Set type: interacting protein
Association: protein-protein associations from low-throughput or high-throughput protein-protein interaction data
Measurement: association by data aggregation

Genes (35):
VAMP1, GRK4, VAMP3, VAMP2, GRK7, GRK1, DLG4, SH3GL2, MAGI3, PRKACA, GPRASP1, DRD4, MAGI2, SNAP29, MAGI1, SH3GL3, GOPC, GPRASP2, DLGAP2, ARRB2, SNTA1, SNAP25, NOS1, GIPC1, DLG1,
GRB2, GRK3, VAMP8, GRK6, ADRA2A, STX3, SNAP23, ARRB1, GRK2, GRK5

Set: ADRB1
adrenoceptor beta 1. The adrenergic receptors (subtypes alpha 1, alpha 2, beta 1, and beta 2) are a prototypic family of guanine nucleotide binding regulatory protein-coupled receptors that mediate the physiological effects of the hormone epinephrine and the neurotransmitter norepinephrine. Specific polymorphisms in this gene have been shown to affect the resting heart rate and can be involved in heart failure. [provided by RefSeq, Jul 2008] (NCBI Entrez Gene Database, 153)
Link: http://www.ncbi.nlm.nih.gov/gene/153
